Piper nigrum: curated Gene Ontology annotations
Source: UniProt-GOA
Evidence codes: EXP inferred from experiment; IDA direct assay; ISS sequence or structural similarity

cytoplasm (cellular component, GO:0005737)
- PAS (Piperamide synthase): located in, EXP PMID:35634755
- PS (Piperine synthase): located in, EXP PMID:35634755

endoplasmic reticulum membrane (cellular component, GO:0005789)
- CYP719A37 (Piperic acid synthase CYP719A37): located in, ISS

peroxisome (cellular component, GO:0005777)
- A0A6B9HER0 (Piperic acid--CoA ligase): located in, ISS

alpha-copaene biosynthetic process (biological process, GO:1901931)
- TPS3 (Terpene synthase 3): involved in, IDA PMID:29248443

beta-caryophyllene biosynthetic process (biological process, GO:1901937)
- TPS1 (Terpene synthase 1): involved in, IDA PMID:29248443

cadinene biosynthetic process (biological process, GO:1901928)
- TPS2 (Terpene synthase 2): involved in, IDA PMID:29248443

green leaf volatile biosynthetic process (biological process, GO:0010597)
- TPS1: involved in, IDA PMID:29248443
- TPS2: involved in, IDA PMID:29248443
- TPS3: involved in, IDA PMID:29248443

piperine biosynthetic process (biological process, GO:0160181)
- CPR (NADPH--cytochrome P450 reductase): involved in, IDA PMID:33435446
- PAS: involved in, IDA PMID:33833371
- PS: involved in, IDA PMID:33833371

sesquiterpene biosynthetic process (biological process, GO:0051762)
- TPS1: involved in, IDA PMID:29248443
- TPS2: involved in, IDA PMID:29248443
- TPS3: involved in, IDA PMID:29248443

(+)-delta-cadinene synthase activity (molecular function, GO:0047461)
- TPS2: enables, IDA PMID:29248443

(-)-E-beta-caryophyllene synthase activity (molecular function, GO:0080016)
- TPS1: enables, EXP PMID:29248443

CoA-ligase activity (molecular function, GO:0016405)
- A0A6B9HER0: enables, IDA PMID:35634755

alpha-copaene synthase activity (molecular function, GO:0102877)
- TPS3: enables, IDA PMID:29248443

alpha-humulene synthase activity (molecular function, GO:0080017)
- TPS1: enables, IDA PMID:29248443

germacrene-D synthase activity (molecular function, GO:0052577)
- TPS3: enables, IDA PMID:29248443

long-chain fatty acid-CoA ligase activity (molecular function, GO:0004467)
- A0A6B9HER0: enables, IDA PMID:35634755

piperidine N-piperoyltransferase activity (molecular function, GO:0050199)
- PAS: enables, IDA PMID:33833371
- PS: enables, IDA PMID:33833371

terpene synthase activity (molecular function, GO:0010333)
- TPS1: enables, IDA PMID:29248443
- TPS2: enables, IDA PMID:29248443
- TPS3: enables, IDA PMID:29248443
